# tRNA binding

Organism: Candidozyma auris
Source: Gene Ontology annotations
Aspect: molecular function
Evidence codes: IEA electronic annotation

Binding to a transfer RNA.

Genes annotated directly: enables, IEA (12):
- B9J08_002044
- B9J08_000975
- B9J08_003494
- CJI97_000351
- B9J08_001624
- B9J08_002651
- B9J08_003330
- CJI97_000994
- B9J08_002644
- CJI97_003405
- B9J08_005427
- B9J08_000356

Identifier: GO:0000049
Parent terms: is a RNA binding
